RPS6KA5
Homo sapiens, miEAA, miRTarBase mature

microRNAs (93):
- hsa-miR-519b-3p
- hsa-miR-504-3p
- hsa-miR-6875-5p
- hsa-miR-122-5p
- hsa-miR-519a-3p
- hsa-miR-448
- hsa-miR-4282
- hsa-miR-4437
- hsa-miR-3650
- hsa-miR-101-3p
- hsa-miR-6133
- hsa-miR-4295
- hsa-miR-130a-3p
- hsa-miR-143-5p
- hsa-miR-6834-5p
- hsa-miR-4423-5p
- hsa-miR-106a-5p
- hsa-miR-6130
- hsa-miR-16-2-3p
- hsa-miR-485-3p
- hsa-miR-7160-5p
- hsa-miR-128-3p
- hsa-miR-106b-5p
- hsa-miR-548ah-5p
- hsa-miR-6501-5p
- hsa-miR-129-5p
- hsa-miR-3609
- hsa-miR-18b-5p
- hsa-miR-8077
- hsa-miR-548m
- hsa-miR-539-3p
- hsa-miR-17-5p
- hsa-miR-106a-3p
- hsa-miR-20a-5p
- hsa-miR-519c-3p
- hsa-miR-376c-3p
- hsa-miR-19a-3p
- hsa-miR-18a-5p
- hsa-miR-24-3p
- hsa-miR-5698
- hsa-miR-4446-5p
- hsa-miR-4430
- hsa-miR-335-3p
- hsa-miR-301b-3p
- hsa-miR-153-3p
- hsa-miR-454-3p
- hsa-miR-6129
- hsa-miR-301a-3p
- hsa-miR-557
- hsa-miR-5584-5p
- hsa-miR-3666
- hsa-miR-93-5p
- hsa-miR-4510
- hsa-miR-548n
- hsa-miR-3126-5p
- hsa-miR-744-3p
- hsa-miR-367-5p
- hsa-miR-3135b
- hsa-miR-148a-3p
- hsa-miR-9500
- hsa-miR-4663
- hsa-miR-340-5p
- hsa-miR-6750-5p
- hsa-miR-526b-3p
- hsa-miR-450b-5p
- hsa-miR-20b-5p
- hsa-miR-4735-3p
- hsa-miR-507
- hsa-miR-4728-3p
- hsa-miR-3680-3p
- hsa-miR-664a-3p
- hsa-miR-6083
- hsa-miR-1267
- hsa-miR-3652
- hsa-miR-526b-5p
- hsa-miR-130b-3p
- hsa-miR-744-5p
- hsa-miR-4635
- hsa-miR-6127
- hsa-miR-4796-3p
- hsa-miR-5003-3p
- hsa-miR-6822-5p
- hsa-miR-5590-3p
- hsa-miR-5586-3p
- hsa-miR-6504-3p
- hsa-miR-5088-5p
- hsa-miR-6499-3p
- hsa-miR-1-5p
- hsa-miR-195-3p
- hsa-miR-27a-3p
- hsa-miR-135a-3p
- hsa-miR-519d-3p
- hsa-miR-142-5p
